Organism: Xenopus laevis
Source: Alliance of Genome Resources disease annotations
Evidence codes: IEA electronic annotation

Associated genes (3):
- lmbr1.L (limb development membrane protein 1 L homeolog): implicated via orthology, IEA based on LMBR1 (Hsa)
- shh.L (sonic hedgehog L homeolog): implicated via orthology, IEA based on SHH (Hsa)
- shh.S (sonic hedgehog S homeolog): implicated via orthology, IEA based on SHH (Hsa)

Disease: preaxial polydactyly II
A polydactyly characterized by the presence of 3 phalanges within the thumb that has material basis in heterozygous mutation in the ZRS, a regulatory element of SHH, on chromosome 7q36.
Identifier: DOID:0060986
Synonyms: polydactyly of a triphalangeal thumb; POLYDACTYLY OF TRIPHALANGEAL THUMB; PPD2; TPT; TPT-PS syndrome; triphalangeal thumb with polydactyly
Parent terms: is a autosomal dominant disease; is a Congenital Foot Deformities; is a Preaxial Polydactyly
